Transcription factor: MTERF3 (mitochondrial transcription termination factor 3)
Species: Homo sapiens
Database: ChEA3 tissue library, endocrine glands
Content: genes co-expressed with the factor in samples of this tissue

Co-expressed genes (300):
GEMIN7, RECQL, DNAJC9, PSMD14, INTS13, NCK1, GPHRA, PROZ, PUM3, HMGB1P3, HPRT1, C22orf42, RP11-756P10.3, CHAC2, RP11-321N4.5, TPM3, CYRIB, COQ2, WDR75, RP11-175P19.2, UCHL5, BORA, RP11-410L14.1, RP11-3J10.7, IGSF21,
SUMO1P3, PP2D1, RP11-302B13.1, CUL2, TPGS2, RGS19, HACL1, TCAIM, YWHAQ, CTD-2370N5.3, TBX19, GLRA2, RP11-651P23.4, GLE1, TAF9B, RP11-9L18.2, SNRNP48, PWP2, CH17-13I23.1, PACC1, PDCL, BRCC3, AATF, RP11-125H8.1, RNFT1P3,
STARD3NL, PPAT, RPL30P11, COIL, CCSAP, GRIN3A, GAPDHP37, POC1A, CALML4, NRBF2, HMG20A, POU3F2, POLR3F, SMARCE1P2, PRR5L, CNRIP1, HESX1, MMD, ATG4C, PRTFDC1, RP11-458I7.1, DDX59, RP11-139K1.2, TAS2R31, RARS1P1,
CXCR2P1, VPS26A, NTAN1P2, MIS18BP1, RP1-121G13.3, RP5-1009N12.1, SMIM15, RP4-756H11.5, UCK2, AC015688.3, PHB1P9, CD200R1, MARS2, TPX2, RP4-717M23.2, GTF2E2, XXYLT1, NRROS, LRRN4, ZFAND1, PMS2P10, RP11-439E19.6, RAB1A, NCEH1, GMPSP1,
HSPE1P27, AC092568.1, OIP5, DUSP12, IFNW1, RP11-814E24.3, CRYBB1, ZRSR2P1, CIR1P2, MTND1P11, DRC5, RP11-566K19.9, RP11-467H10.1, CYP2T1P, RBMXL2, RP11-136I14.3, TCP1, MTND6P7, TMEM14DP, SKP1P1, RP11-159J3.1, SEPTIN7P5, ACTL6A, KPNA3, KIAA0319,
RAN, PTER, FGL1, HDAC3, NSD2, CHD1L, SHCBP1, DNAJC25-GNG10, C5orf22, MRPL45, EFTUD2, AC005017.2, RP11-40B20.1, CDCA5, SRP9, VDAC1, MYO19, KRT18P5, LINC00265-2P, RP11-501C14.7, TUBGCP3, SYF2P2, WDR45BP1, IKZF5, UBE2V2P2,
TMSB4XP2, TMIGD3, DOK2, ABCA11P, GLULP3, CSE1L, GPBAR1, RPL21P44, LGALS9B, BID, COQ10B, RP11-507K13.4, FANCI, CACYBP, NCBP2, RPL7P16, ARPC3P5, TFAM, RP11-466C23.5, GSTA11P, MIA-RAB4B, ERI2, PSMD2, DCLRE1CP1, EBI3,
AC069154.4, CTB-158E9.2, PSMA3, CDCA8, YWHAZ, ZNF479, E2F3, WBP1LP7, KRT8P42, RHOXF1, HOXA1, GORAB, RP11-356M20.1, MELK, VBP1, SIGLEC29P, RP11-545M17.3, BCO1, PPP2R5D, KIF2A, MTCO2P22, SMC2, OR2AG2, POLQ, GMNN,
HPGDS, TAF4, ADGRE4P, TCEAL8, MESP2, WDR4, NXT1, OFCC1, DAB2, KIF18B, HMOX1, FOLR2, TKTL1, SPIC, PTGES3, ZDHHC11, RP11-215D10.1, PIP4K2A, TXNDC9, FCGR3A, VDAC1P6, RPL7L1P9, FANCL, ATP6V1G1P7, SMIM30,
PIP5K1P2, CCT3, SKA3, PRELID3BP3, YWHABP2, CEP55, KRTAP4-11, SIGLEC9, CMTR2, RP11-82O19.2, ANXA2P2, RP4-595K12.2, FARSA, HSPA8P8, SRP54, RP11-364P2.2, BCL2L2-PABPN1, RLIG1, COPS3, SNRPCP4, NEK6, CD200R1L, RP3-399J4.1, ZWINT, MTRF1,
SIGLEC12, ATG5, NYX, AC002056.3, TFB2M, CTD-2311A18.1, OR2B11, SUSD3, XYLB, CCT6A2P, NRAS, POP1, RP11-444J21.2, BANF1P4, RPL31P12, CAPZA1, ZC3H11B, RPL35P6, RPL7P36, TAS2R46, NUP93, CNIH1, BCAT1, TIMM23, RAD54B,
NMI, PARP2, ANXA2P3, AC008565.1, EIF4EP2, CWC27, RP3-497J21.1, NPM1, HK3, RPSAP2, ANLN, CCT6A, PPATP1, DDX21, MTND2P5, CTBS, GS1-44D20.1, FYTTD1, BNIP1, RP11-1195F20.7, MROH9, PAICS, FAM178B, UBE2Q2P6, LBR
